# protein destabilization

Organism: Danio rerio
Source: Gene Ontology annotations
Aspect: biological process
Evidence codes: IEA electronic annotation; IMP mutant phenotype

Any process that decreases the stability of a protein, making it more vulnerable to degradative processes or aggregation.

Genes annotated directly (2):
- kdm8 (lysine demethylase 8): involved in, IEA
- utp25 (UTP25 small subunit processor component): acts upstream of or within, IMP PMID:23357851

Identifier: GO:0031648
Synonyms: negative regulation of protein stability; protein destabilisation
Parent terms: is a regulation of protein stability
